microRNA set: positive regulation of tight junction disassembly (GO:1905075)
Species: Rattus norvegicus
Database: miEAA, GO Annotations indirect mature

microRNAs (1):
rno-miR-9a-3p
